Organism: Homo sapiens
Source: DSigDB
Evidence: PubChem bioassay activity

Targets (3):
- ESR1 (estrogen receptor 1): Potency 2.2664 uM; Potency 10.1984 uM; Ratio Potency (uM) 10.1984 uM
- MAP4K2 (mitogen-activated protein kinase kinase kinase kinase 2)
- TRHR (thyrotropin releasing hormone receptor)

Compound: tinidazole
